Organism: Drosophila melanogaster
Source: Alliance of Genome Resources disease annotations
Evidence codes: IEA electronic annotation

Associated genes (14):
- AdoR (Adenosine receptor): implicated via orthology, IEA based on Adora2a (Mmu)
- CG8507 (uncharacterized protein): implicated via orthology, IEA based on LRPAP1 (Hsa), lrpap1 (Dre)
- Cpsf160 (Cleavage and polyadenylation specificity factor 160): implicated via orthology, IEA based on CPSF1 (Hsa)
- foi (fear-of-intimacy): implicated via orthology, IEA based on SLC39A5 (Hsa)
- Hr96 (Hormone receptor-like in 96): implicated via orthology, IEA based on VDR (Hsa)
- krz (kurtz): implicated via orthology, IEA based on ARR3 (Hsa)
- Loxl2 (Lysyl oxidase-like 2): implicated via orthology, IEA based on LOXL3 (Hsa)
- mgl (Megalin): implicated via orthology, IEA based on lrp2a (Dre)
- PH4alphaEFB (prolyl-4-hydroxylase-alpha EFB): implicated via orthology, IEA based on P4HA2 (Hsa)
- rho-7 (rhomboid-7): implicated via orthology, IEA based on PARL (Hsa)
- Scox (Synthesis of cytochrome c oxidase): implicated via orthology, IEA based on SCO2 (Hsa)
- toy (twin of eyeless): implicated via orthology, IEA based on PAX6 (Hsa)
- wb (wing blister): implicated via orthology, IEA based on LAMA2 (Hsa)
- Zip71B (Zinc/iron regulated transporter-related protein 71B): implicated via orthology, IEA based on SLC39A5 (Hsa)

Further genes annotated to more specific terms (17):
Ca-alpha1D, CG13526, CG31760, CG34357, CG43795, Galphai, Gbeta13F, Gprk2, kek4, mtt, nan, Nckx30C, Pde6, smog, Trpm, Vps13, Vps13B

Disease: myopia
A refractive error characterized by the inability to see farther objects clearly.
Identifier: DOID:11830
Synonyms: myopias; near-sightedness; nearsightedness; near vision; short-sightedness
Parent terms: is a refractive error
Child terms with annotated genes: congenital stationary night blindness (15); Donnai-Barrow syndrome (1); Cohen syndrome (2); degenerative myopia (1); High Myopia (1)
